Disease: WAGR syndrome
Species: Rattus norvegicus
Database: Rat Genome Database disease ontology annotations
Description: A chromosomal deletion syndrome that is a nephroblastoma that results in a rare genetic syndrome in which affected children are predisposed to develop Wilms tumor, Aniridia (absence of the colored part of the eye, the iris), genitourinary anomalies, and mental retardation. The condition results from a deletion on chromosome 11 resulting in the loss of several genes. As such, it is one of the best studied examples of a condition caused by loss of neighbouring (contiguous) genes.
Identifier: DOID:14515
Synonyms: 11p partial monosomy syndrome; Chromosome 11p13 Deletion Syndrome; WAGR; WAGR Complex; WAGR complices; WAGR Contiguous Gene Syndrome
Parent terms: is a intellectual disability; is a aniridia; is a nephroblastoma; is a 46, XY Disorders of Sex Development; is a Chromosome 11p Deletion Syndrome; is a Hereditary Neoplastic Syndromes
Evidence codes: ISO sequence orthology

Genes annotated directly (3):
- Elp4 (elongator acetyltransferase complex subunit 4): ISO from ClinVar PMID:25741868
- Pax6 (paired box 6): ISO from CTD; ISO from ClinVar PMID:10234503
- Wt1 (WT1 transcription factor): ISO from CTD; ISO from ClinVar PMID:10094551; ISO from GAD PMID:15118671
